Organism: Mus musculus
Source: miEAA, GO Annotations indirect mature

microRNAs (11):
- mmu-miR-30e-5p
- mmu-miR-223-3p
- mmu-miR-132-3p
- mmu-miR-669f-3p
- mmu-miR-22-3p
- mmu-miR-136-5p
- mmu-miR-324-3p
- mmu-miR-7b-5p
- mmu-miR-149-5p
- mmu-miR-362-5p
- mmu-miR-181a-5p

microRNA set: nervous system process involved in regulation of systemic arterial blood pressure (GO:0001976)
